Organism: Sus scrofa
Source: miEAA, miRBase Seed family mature

microRNAs (1):
- ssc-miR-21-5p

microRNA set: AGCUUAU
